Organism: Caenorhabditis elegans
Source: Alliance of Genome Resources disease annotations
Evidence codes: IEA electronic annotation

Associated genes (1):
- rpt-5 (26S protease regulatory subunit 6A): implicated via orthology, IEA based on PSMC3 (Hsa)

Disease: Ebstein-Bezieau neurodevelopmental syndrome
A autosomal dominant intellectual developmental disorder characterized by neurodevelopmental delay, intellectual disability, and varying congenital malformations, most commonly skeletal and cardiac, that has material basis in heterozygous mutation in the PSMC3 gene on chromosome 11p13.
Identifier: DOID:0070693
Parent terms: is a autosomal dominant intellectual developmental disorder
